Organism: Homo sapiens
Source: Enrichr library Azimuth 2023
Set type: marker genes of a cell type
Resource: https://azimuth.hubmapconsortium.org/

Genes (9):
RSPO1, PTGER3, PTGFR, RNF207, PODN, ADGRL2, COL16A1, LHX8, SGIP1

Set: Tonsil-L2-MRC
